UBE3A (Homo sapiens): relations recorded in MSigDB transcription factor motif sets

UBE3A has its expression controlled by EGR1; EGR2; EGR3; FOXJ1; FOXO4; GATA1; HNF1A; JUN; LEF1; MEIS1; MYB; NR3C1; PAX4; POU2F1; SOX9; SP1; TCF4; YY1.